# ocular hypotension

Organism: Rattus norvegicus
Source: Rat Genome Database disease ontology annotations
Evidence codes: IMP mutant phenotype

Abnormally low intraocular pressure often related to chronic inflammation (uveitis).

Genes annotated directly (1):
- Ace (angiotensin I converting enzyme): IMP PMID:24583339

Identifier: DOID:790
Synonyms: hypotony of eye; ocular hypotony
Parent terms: is a eye disease
